Disease: connective tissue disease
Species: Drosophila melanogaster
Database: Alliance of Genome Resources disease annotations
Description: A musculoskeletal system disease that affects tissues such as skin, tendons, and cartilage.
Identifier: DOID:65
Synonyms: connective tissue diseases; connective tissue disorder; disorder of connective tissue
Parent terms: is a musculoskeletal system disease; is a Skin and Connective Tissue Diseases
Child terms with annotated genes: cutaneous lupus erythematosus (2); arterial tortuosity syndrome (1); autoimmune disease of skin and connective tissue (46); BCARD syndrome (1); bone disease (940); congenital vertical talus (1); dermatomyositis (14); Osteopoikilosis (1); cartilage disease (188); fibrodysplasia ossificans progressiva (3); rheumatic disease (209); pseudoxanthoma elasticum (6); interstitial lung disease (143); mucinoses (16); cutis laxa (15); Noonan syndrome (23); dental pulp disease (5); lipodystrophy (32); bullous skin disease (18); collagen disease (97); Peyronie's disease (1); Connective Tissue Neoplasms (298); systemic lupus erythematosus (57); homocystinuria (10)
Further genes annotated only to more specific terms: 1143
Evidence codes: IEA electronic annotation

Associated genes (9):
- msk (moleskin): implicated via orthology, IEA based on IPO8 (Hsa)
- Piezo (piezo): implicated via orthology, IEA based on PIEZO2 (Hsa)
- Pka-R1 (Protein kinase, cAMP-dependent, regulatory subunit type 1): implicated via orthology, IEA based on PRKAR1A (Hsa)
- Pzl (Piezo-like): implicated via orthology, IEA based on PIEZO2 (Hsa)
- SmD1 (Small ribonucleoprotein particle protein SmD1): implicated via orthology, IEA based on SNRPD1 (Hsa)
- snf (sans fille): implicated via orthology, IEA based on SNRPA (Hsa), SNRPB2 (Hsa)
- snRNP-U1-C (small ribonucleoprotein particle U1 subunit C): implicated via orthology, IEA based on SNRPC (Hsa)
- Tsf2 (Transferrin 2): marker via orthology, IEA based on LTF (Hsa)
- U2A (U2A): implicated via orthology, IEA based on SNRPA1 (Hsa)
